Organism: Homo sapiens
Source: miEAA, KEGG mature

microRNAs (1369):
hsa-let-7a-2-3p, hsa-let-7a-3p, hsa-let-7a-5p, hsa-let-7b-3p, hsa-let-7b-5p, hsa-let-7c-3p, hsa-let-7c-5p, hsa-let-7d-5p, hsa-let-7e-5p, hsa-let-7f-1-3p, hsa-let-7f-2-3p, hsa-let-7f-5p, hsa-let-7g-3p, hsa-let-7g-5p, hsa-let-7i-5p, hsa-miR-1-3p, hsa-miR-1-5p, hsa-miR-100-3p, hsa-miR-100-5p, hsa-miR-101-3p, hsa-miR-103a-3p, hsa-miR-106a-5p, hsa-miR-106b-5p, hsa-miR-107, hsa-miR-10a-5p,
hsa-miR-10b-5p, hsa-miR-1178-3p, hsa-miR-1180-3p, hsa-miR-1182, hsa-miR-1183, hsa-miR-1185-1-3p, hsa-miR-1185-2-3p, hsa-miR-1200, hsa-miR-1207-5p, hsa-miR-1208, hsa-miR-122-3p, hsa-miR-122-5p, hsa-miR-1224-3p, hsa-miR-1224-5p, hsa-miR-1225-3p, hsa-miR-1226-3p, hsa-miR-1227-3p, hsa-miR-1229-3p, hsa-miR-1231, hsa-miR-1233-3p, hsa-miR-1234-3p, hsa-miR-1236-3p, hsa-miR-1237-5p, hsa-miR-1238-3p, hsa-miR-1238-5p,
hsa-miR-124-3p, hsa-miR-1244, hsa-miR-1245b-5p, hsa-miR-1246, hsa-miR-1247-3p, hsa-miR-1248, hsa-miR-1249-5p, hsa-miR-1250-3p, hsa-miR-1251-3p, hsa-miR-1252-3p, hsa-miR-1252-5p, hsa-miR-1253, hsa-miR-1255a, hsa-miR-1255b-2-3p, hsa-miR-1255b-5p, hsa-miR-1256, hsa-miR-1257, hsa-miR-125a-3p, hsa-miR-125a-5p, hsa-miR-125b-2-3p, hsa-miR-125b-5p, hsa-miR-126-5p, hsa-miR-1260a, hsa-miR-1260b, hsa-miR-1261,
hsa-miR-1262, hsa-miR-1264, hsa-miR-1266-3p, hsa-miR-1266-5p, hsa-miR-1267, hsa-miR-1268a, hsa-miR-1268b, hsa-miR-127-3p, hsa-miR-127-5p, hsa-miR-1271-5p, hsa-miR-1273h-3p, hsa-miR-1273h-5p, hsa-miR-1277-5p, hsa-miR-1279, hsa-miR-128-3p, hsa-miR-1281, hsa-miR-1285-3p, hsa-miR-1287-5p, hsa-miR-1288-5p, hsa-miR-129-5p, hsa-miR-1291, hsa-miR-1292-3p, hsa-miR-1295a, hsa-miR-1296-3p, hsa-miR-1296-5p,
hsa-miR-1301-3p, hsa-miR-1301-5p, hsa-miR-1303, hsa-miR-1304-3p, hsa-miR-1304-5p, hsa-miR-1307-3p, hsa-miR-130a-3p, hsa-miR-130a-5p, hsa-miR-130b-3p, hsa-miR-130b-5p, hsa-miR-132-3p, hsa-miR-1321, hsa-miR-133a-3p, hsa-miR-134-5p, hsa-miR-1343-5p, hsa-miR-136-3p, hsa-miR-136-5p, hsa-miR-137-3p, hsa-miR-138-5p, hsa-miR-140-3p, hsa-miR-140-5p, hsa-miR-141-3p, hsa-miR-141-5p, hsa-miR-142-3p, hsa-miR-142-5p,
hsa-miR-143-3p, hsa-miR-143-5p, hsa-miR-144-3p, hsa-miR-145-5p, hsa-miR-1468-3p, hsa-miR-146a-3p, hsa-miR-146a-5p, hsa-miR-146b-3p, hsa-miR-1470, hsa-miR-147a, hsa-miR-147b-3p, hsa-miR-148a-3p, hsa-miR-148a-5p, hsa-miR-148b-3p, hsa-miR-149-3p, hsa-miR-149-5p, hsa-miR-150-5p, hsa-miR-151a-3p, hsa-miR-153-5p, hsa-miR-1537-5p, hsa-miR-154-3p, hsa-miR-155-5p, hsa-miR-15a-3p, hsa-miR-15a-5p, hsa-miR-15b-3p,
hsa-miR-15b-5p, hsa-miR-16-1-3p, hsa-miR-16-5p, hsa-miR-17-3p, hsa-miR-17-5p, hsa-miR-181a-2-3p, hsa-miR-181a-5p, hsa-miR-181b-2-3p, hsa-miR-181b-3p, hsa-miR-181b-5p, hsa-miR-181c-5p, hsa-miR-181d-5p, hsa-miR-182-5p, hsa-miR-1825, hsa-miR-1827, hsa-miR-183-3p, hsa-miR-183-5p, hsa-miR-184, hsa-miR-185-3p, hsa-miR-186-3p, hsa-miR-186-5p, hsa-miR-187-3p, hsa-miR-188-3p, hsa-miR-188-5p, hsa-miR-18a-3p,
hsa-miR-18a-5p, hsa-miR-18b-3p, hsa-miR-18b-5p, hsa-miR-1908-5p, hsa-miR-1909-3p, hsa-miR-190a-3p, hsa-miR-1910-3p, hsa-miR-1913, hsa-miR-1914-5p, hsa-miR-192-5p, hsa-miR-193a-3p, hsa-miR-193b-3p, hsa-miR-193b-5p, hsa-miR-194-3p, hsa-miR-195-5p, hsa-miR-196a-5p, hsa-miR-196b-5p, hsa-miR-197-3p, hsa-miR-197-5p, hsa-miR-1976, hsa-miR-199a-3p, hsa-miR-199a-5p, hsa-miR-199b-5p, hsa-miR-19a-3p, hsa-miR-19b-3p,
hsa-miR-200a-3p, hsa-miR-203a-3p, hsa-miR-203a-5p, hsa-miR-203b-5p, hsa-miR-204-5p, hsa-miR-205-3p, hsa-miR-205-5p, hsa-miR-206, hsa-miR-208a-3p, hsa-miR-208a-5p, hsa-miR-208b-3p, hsa-miR-208b-5p, hsa-miR-20a-5p, hsa-miR-20b-5p, hsa-miR-21-5p, hsa-miR-210-3p, hsa-miR-211-3p, hsa-miR-211-5p, hsa-miR-2110, hsa-miR-2113, hsa-miR-2114-5p, hsa-miR-2115-3p, hsa-miR-212-3p, hsa-miR-212-5p, hsa-miR-214-3p,
hsa-miR-214-5p, hsa-miR-215-3p, hsa-miR-215-5p, hsa-miR-216a-3p, hsa-miR-216a-5p, hsa-miR-216b-5p, hsa-miR-218-1-3p, hsa-miR-218-2-3p, hsa-miR-218-5p, hsa-miR-219b-3p, hsa-miR-219b-5p, hsa-miR-22-3p, hsa-miR-221-3p, hsa-miR-222-3p, hsa-miR-222-5p, hsa-miR-223-5p, hsa-miR-224-5p, hsa-miR-2276-3p, hsa-miR-2276-5p, hsa-miR-2277-3p, hsa-miR-2278, hsa-miR-2355-3p, hsa-miR-2355-5p, hsa-miR-2392, hsa-miR-23a-3p,
hsa-miR-23b-3p, hsa-miR-23c, hsa-miR-24-3p, hsa-miR-2467-3p, hsa-miR-25-3p, hsa-miR-25-5p, hsa-miR-2682-3p, hsa-miR-2682-5p, hsa-miR-26a-1-3p, hsa-miR-26a-2-3p, hsa-miR-26a-5p, hsa-miR-26b-5p, hsa-miR-27a-3p, hsa-miR-27b-3p, hsa-miR-28-5p, hsa-miR-296-3p, hsa-miR-296-5p, hsa-miR-297, hsa-miR-298, hsa-miR-29a-3p, hsa-miR-29a-5p, hsa-miR-29b-2-5p, hsa-miR-29c-3p, hsa-miR-300, hsa-miR-301a-3p,
hsa-miR-301b-3p, hsa-miR-302a-3p, hsa-miR-302a-5p, hsa-miR-302b-3p, hsa-miR-302c-3p, hsa-miR-302c-5p, hsa-miR-302d-3p, hsa-miR-302e, hsa-miR-302f, hsa-miR-3064-3p, hsa-miR-3064-5p, hsa-miR-3065-3p, hsa-miR-3065-5p, hsa-miR-30a-3p, hsa-miR-30a-5p, hsa-miR-30b-3p, hsa-miR-30b-5p, hsa-miR-30c-1-3p, hsa-miR-30c-2-3p, hsa-miR-30c-5p, hsa-miR-30d-3p, hsa-miR-30d-5p, hsa-miR-30e-3p, hsa-miR-30e-5p, hsa-miR-31-3p,
hsa-miR-3116, hsa-miR-3118, hsa-miR-3120-3p, hsa-miR-3120-5p, hsa-miR-3121-3p, hsa-miR-3122, hsa-miR-3126-5p, hsa-miR-3127-3p, hsa-miR-3130-3p, hsa-miR-3132, hsa-miR-3134, hsa-miR-3135b, hsa-miR-3137, hsa-miR-3138, hsa-miR-3140-3p, hsa-miR-3140-5p, hsa-miR-3142, hsa-miR-3143, hsa-miR-3147, hsa-miR-3148, hsa-miR-3149, hsa-miR-3150a-3p, hsa-miR-3150b-3p, hsa-miR-3152-3p, hsa-miR-3152-5p,
hsa-miR-3155a, hsa-miR-3155b, hsa-miR-3156-3p, hsa-miR-3157-3p, hsa-miR-3157-5p, hsa-miR-3163, hsa-miR-3164, hsa-miR-3165, hsa-miR-3168, hsa-miR-3169, hsa-miR-3170, hsa-miR-3173-3p, hsa-miR-3173-5p, hsa-miR-3174, hsa-miR-3175, hsa-miR-3177-3p, hsa-miR-3177-5p, hsa-miR-3180, hsa-miR-3180-3p, hsa-miR-3180-5p, hsa-miR-3183, hsa-miR-3184-3p, hsa-miR-3186-3p, hsa-miR-3187-5p, hsa-miR-3189-3p,
hsa-miR-3190-3p, hsa-miR-3190-5p, hsa-miR-3194-3p, hsa-miR-3196, hsa-miR-32-5p, hsa-miR-3200-5p, hsa-miR-3201, hsa-miR-3202, hsa-miR-320a-3p, hsa-miR-320b, hsa-miR-320c, hsa-miR-320d, hsa-miR-324-3p, hsa-miR-324-5p, hsa-miR-328-3p, hsa-miR-329-3p, hsa-miR-331-3p, hsa-miR-335-3p, hsa-miR-335-5p, hsa-miR-338-3p, hsa-miR-33a-3p, hsa-miR-33a-5p, hsa-miR-33b-5p, hsa-miR-340-5p, hsa-miR-342-5p,
hsa-miR-346, hsa-miR-34a-5p, hsa-miR-34b-3p, hsa-miR-34b-5p, hsa-miR-34c-5p, hsa-miR-3529-3p, hsa-miR-3529-5p, hsa-miR-3605-5p, hsa-miR-3606-3p, hsa-miR-3606-5p, hsa-miR-3609, hsa-miR-361-5p, hsa-miR-3611, hsa-miR-3612, hsa-miR-3613-3p, hsa-miR-3614-3p, hsa-miR-3614-5p, hsa-miR-3616-3p, hsa-miR-3616-5p, hsa-miR-3617-5p, hsa-miR-362-3p, hsa-miR-3622a-3p, hsa-miR-3622a-5p, hsa-miR-3622b-3p, hsa-miR-363-3p,
hsa-miR-363-5p, hsa-miR-3646, hsa-miR-3650, hsa-miR-3652, hsa-miR-3657, hsa-miR-3658, hsa-miR-3659, hsa-miR-365a-3p, hsa-miR-3660, hsa-miR-3662, hsa-miR-3663-5p, hsa-miR-3664-3p, hsa-miR-3666, hsa-miR-3667-3p, hsa-miR-367-3p, hsa-miR-367-5p, hsa-miR-3671, hsa-miR-3672, hsa-miR-3675-3p, hsa-miR-3678-3p, hsa-miR-3679-3p, hsa-miR-3680-3p, hsa-miR-3681-3p, hsa-miR-3682-5p, hsa-miR-3688-3p,
hsa-miR-3688-5p, hsa-miR-3689a-3p, hsa-miR-3689b-3p, hsa-miR-3689c, hsa-miR-3689d, hsa-miR-3690, hsa-miR-3691-3p, hsa-miR-3691-5p, hsa-miR-3692-3p, hsa-miR-370-3p, hsa-miR-3714, hsa-miR-371a-3p, hsa-miR-371a-5p, hsa-miR-371b-3p, hsa-miR-371b-5p, hsa-miR-372-3p, hsa-miR-372-5p, hsa-miR-373-3p, hsa-miR-373-5p, hsa-miR-374a-3p, hsa-miR-374a-5p, hsa-miR-374b-3p, hsa-miR-374b-5p, hsa-miR-375-3p, hsa-miR-376a-3p,
hsa-miR-376a-5p, hsa-miR-376b-3p, hsa-miR-377-3p, hsa-miR-377-5p, hsa-miR-378a-3p, hsa-miR-378a-5p, hsa-miR-378b, hsa-miR-378c, hsa-miR-378d, hsa-miR-378e, hsa-miR-378f, hsa-miR-378h, hsa-miR-378i, hsa-miR-379-3p, hsa-miR-379-5p, hsa-miR-381-3p, hsa-miR-382-3p, hsa-miR-383-3p, hsa-miR-3907, hsa-miR-3908, hsa-miR-3909, hsa-miR-3910, hsa-miR-3911, hsa-miR-3913-5p, hsa-miR-3914,
hsa-miR-3915, hsa-miR-3919, hsa-miR-3921, hsa-miR-3922-5p, hsa-miR-3924, hsa-miR-3925-5p, hsa-miR-3926, hsa-miR-3927-3p, hsa-miR-3927-5p, hsa-miR-3928-3p, hsa-miR-3928-5p, hsa-miR-3929, hsa-miR-3936, hsa-miR-3937, hsa-miR-3938, hsa-miR-3941, hsa-miR-3942-5p, hsa-miR-3943, hsa-miR-3944-5p, hsa-miR-3945, hsa-miR-3960, hsa-miR-3973, hsa-miR-3974, hsa-miR-3976, hsa-miR-409-5p,
hsa-miR-410-3p, hsa-miR-411-5p, hsa-miR-412-3p, hsa-miR-421, hsa-miR-422a, hsa-miR-423-3p, hsa-miR-423-5p, hsa-miR-424-3p, hsa-miR-424-5p, hsa-miR-425-3p, hsa-miR-425-5p, hsa-miR-4251, hsa-miR-4252, hsa-miR-4253, hsa-miR-4257, hsa-miR-4260, hsa-miR-4261, hsa-miR-4262, hsa-miR-4264, hsa-miR-4269, hsa-miR-4270, hsa-miR-4271, hsa-miR-4272, hsa-miR-4273, hsa-miR-4279,
hsa-miR-4280, hsa-miR-4282, hsa-miR-4283, hsa-miR-4284, hsa-miR-4286, hsa-miR-4287, hsa-miR-4288, hsa-miR-4293, hsa-miR-4294, hsa-miR-4295, hsa-miR-4297, hsa-miR-4300, hsa-miR-4301, hsa-miR-4303, hsa-miR-4307, hsa-miR-431-5p, hsa-miR-4310, hsa-miR-4311, hsa-miR-4314, hsa-miR-4318, hsa-miR-432-3p, hsa-miR-4323, hsa-miR-4324, hsa-miR-4325, hsa-miR-4326,
hsa-miR-4328, hsa-miR-4329, hsa-miR-433-3p, hsa-miR-4330, hsa-miR-4420, hsa-miR-4423-3p, hsa-miR-4423-5p, hsa-miR-4425, hsa-miR-4426, hsa-miR-4428, hsa-miR-4430, hsa-miR-4432, hsa-miR-4433a-3p, hsa-miR-4433a-5p, hsa-miR-4434, hsa-miR-4436b-5p, hsa-miR-4438, hsa-miR-4441, hsa-miR-4443, hsa-miR-4446-5p, hsa-miR-4447, hsa-miR-4448, hsa-miR-4451, hsa-miR-4452, hsa-miR-4454,
hsa-miR-4455, hsa-miR-4458, hsa-miR-4460, hsa-miR-4467, hsa-miR-4468, hsa-miR-4469, hsa-miR-4470, hsa-miR-4471, hsa-miR-4472, hsa-miR-4476, hsa-miR-4477b, hsa-miR-4478, hsa-miR-448, hsa-miR-4480, hsa-miR-4482-3p, hsa-miR-4484, hsa-miR-4485-5p, hsa-miR-4486, hsa-miR-4487, hsa-miR-4488, hsa-miR-4489, hsa-miR-4492, hsa-miR-4498, hsa-miR-449a, hsa-miR-449b-3p,
hsa-miR-449c-5p, hsa-miR-4500, hsa-miR-4502, hsa-miR-4503, hsa-miR-4504, hsa-miR-4505, hsa-miR-4508, hsa-miR-450a-1-3p, hsa-miR-450a-2-3p, hsa-miR-450b-5p, hsa-miR-4510, hsa-miR-4511, hsa-miR-4513, hsa-miR-4514, hsa-miR-4516, hsa-miR-4518, hsa-miR-451a, hsa-miR-451b, hsa-miR-4520-3p, hsa-miR-4524a-3p, hsa-miR-4524a-5p, hsa-miR-4524b-3p, hsa-miR-4524b-5p, hsa-miR-4525, hsa-miR-4526,
hsa-miR-4528, hsa-miR-4530, hsa-miR-4531, hsa-miR-4533, hsa-miR-4534, hsa-miR-4536-5p, hsa-miR-4537, hsa-miR-4539, hsa-miR-454-3p, hsa-miR-454-5p, hsa-miR-455-3p, hsa-miR-4635, hsa-miR-4638-5p, hsa-miR-4639-3p, hsa-miR-4640-5p, hsa-miR-4642, hsa-miR-4643, hsa-miR-4647, hsa-miR-4649-3p, hsa-miR-4650-3p, hsa-miR-4651, hsa-miR-4653-5p, hsa-miR-4656, hsa-miR-4658, hsa-miR-4659a-3p,
hsa-miR-4659a-5p, hsa-miR-4659b-3p, hsa-miR-4659b-5p, hsa-miR-466, hsa-miR-4660, hsa-miR-4662b, hsa-miR-4664-5p, hsa-miR-4667-3p, hsa-miR-4667-5p, hsa-miR-4668-3p, hsa-miR-4668-5p, hsa-miR-4669, hsa-miR-4670-3p, hsa-miR-4672, hsa-miR-4675, hsa-miR-4677-5p, hsa-miR-4680-5p, hsa-miR-4685-3p, hsa-miR-4687-3p, hsa-miR-4689, hsa-miR-4690-3p, hsa-miR-4691-3p, hsa-miR-4691-5p, hsa-miR-4692, hsa-miR-4695-3p,
hsa-miR-4695-5p, hsa-miR-4696, hsa-miR-4697-5p, hsa-miR-4698, hsa-miR-4699-3p, hsa-miR-4700-5p, hsa-miR-4701-3p, hsa-miR-4703-3p, hsa-miR-4703-5p, hsa-miR-4705, hsa-miR-4706, hsa-miR-4707-3p, hsa-miR-4708-5p, hsa-miR-4709-3p, hsa-miR-4710, hsa-miR-4712-3p, hsa-miR-4713-5p, hsa-miR-4714-5p, hsa-miR-4715-3p, hsa-miR-4716-3p, hsa-miR-4717-5p, hsa-miR-4718, hsa-miR-4719, hsa-miR-4720-5p, hsa-miR-4722-3p,
hsa-miR-4722-5p, hsa-miR-4723-3p, hsa-miR-4723-5p, hsa-miR-4724-5p, hsa-miR-4725-3p, hsa-miR-4725-5p, hsa-miR-4726-5p, hsa-miR-4727-5p, hsa-miR-4728-5p, hsa-miR-4729, hsa-miR-4731-3p, hsa-miR-4731-5p, hsa-miR-4733-3p, hsa-miR-4733-5p, hsa-miR-4734, hsa-miR-4735-3p, hsa-miR-4735-5p, hsa-miR-4736, hsa-miR-4738-5p, hsa-miR-4739, hsa-miR-4740-5p, hsa-miR-4741, hsa-miR-4742-3p, hsa-miR-4743-3p, hsa-miR-4746-3p,
hsa-miR-4747-5p, hsa-miR-4749-5p, hsa-miR-4751, hsa-miR-4753-3p, hsa-miR-4753-5p, hsa-miR-4755-3p, hsa-miR-4755-5p, hsa-miR-4756-3p, hsa-miR-4756-5p, hsa-miR-4758-5p, hsa-miR-4761-3p, hsa-miR-4761-5p, hsa-miR-4762-3p, hsa-miR-4762-5p, hsa-miR-4763-3p, hsa-miR-4766-3p, hsa-miR-4768-3p, hsa-miR-4768-5p, hsa-miR-4770, hsa-miR-4772-3p, hsa-miR-4773, hsa-miR-4774-3p, hsa-miR-4775, hsa-miR-4776-3p, hsa-miR-4777-5p,
hsa-miR-4778-3p, hsa-miR-4778-5p, hsa-miR-4779, hsa-miR-4780, hsa-miR-4784, hsa-miR-4786-3p, hsa-miR-4789-5p, hsa-miR-4790-3p, hsa-miR-4791, hsa-miR-4793-3p, hsa-miR-4793-5p, hsa-miR-4795-3p, hsa-miR-4795-5p, hsa-miR-4796-3p, hsa-miR-4797-3p, hsa-miR-4799-3p, hsa-miR-4799-5p, hsa-miR-4801, hsa-miR-4803, hsa-miR-483-3p, hsa-miR-483-5p, hsa-miR-484, hsa-miR-485-3p, hsa-miR-485-5p, hsa-miR-487a-3p,
hsa-miR-488-5p, hsa-miR-490-3p, hsa-miR-491-5p, hsa-miR-493-3p, hsa-miR-493-5p, hsa-miR-494-3p, hsa-miR-495-3p, hsa-miR-496, hsa-miR-497-3p, hsa-miR-497-5p, hsa-miR-498-5p, hsa-miR-4999-5p, hsa-miR-499a-3p, hsa-miR-499a-5p, hsa-miR-499b-3p, hsa-miR-5000-5p, hsa-miR-5001-3p, hsa-miR-5001-5p, hsa-miR-5002-5p, hsa-miR-5003-3p, hsa-miR-5003-5p, hsa-miR-5004-3p, hsa-miR-5004-5p, hsa-miR-5006-3p, hsa-miR-500a-5p,
hsa-miR-500b-3p, hsa-miR-501-3p, hsa-miR-501-5p, hsa-miR-5010-5p, hsa-miR-5011-5p, hsa-miR-502-3p, hsa-miR-504-3p, hsa-miR-504-5p, hsa-miR-5047, hsa-miR-505-3p, hsa-miR-505-5p, hsa-miR-507, hsa-miR-508-5p, hsa-miR-5087, hsa-miR-5088-3p, hsa-miR-5089-3p, hsa-miR-5089-5p, hsa-miR-5093, hsa-miR-510-3p, hsa-miR-510-5p, hsa-miR-511-3p, hsa-miR-512-3p, hsa-miR-512-5p, hsa-miR-513a-3p, hsa-miR-513a-5p,
hsa-miR-513b-5p, hsa-miR-513c-3p, hsa-miR-513c-5p, hsa-miR-515-5p, hsa-miR-5187-5p, hsa-miR-5189-3p, hsa-miR-5189-5p, hsa-miR-518a-5p, hsa-miR-518d-5p, hsa-miR-518e-5p, hsa-miR-518f-5p, hsa-miR-5190, hsa-miR-5193, hsa-miR-5195-3p, hsa-miR-5196-3p, hsa-miR-5196-5p, hsa-miR-5197-3p, hsa-miR-5197-5p, hsa-miR-519a-3p, hsa-miR-519a-5p, hsa-miR-519b-3p, hsa-miR-519b-5p, hsa-miR-519c-3p, hsa-miR-519c-5p, hsa-miR-519d-3p,
hsa-miR-519d-5p, hsa-miR-519e-5p, hsa-miR-520a-3p, hsa-miR-520a-5p, hsa-miR-520b-3p, hsa-miR-520c-3p, hsa-miR-520c-5p, hsa-miR-520d-3p, hsa-miR-520d-5p, hsa-miR-520e-3p, hsa-miR-520f-3p, hsa-miR-520f-5p, hsa-miR-520g-3p, hsa-miR-520h, hsa-miR-522-5p, hsa-miR-523-5p, hsa-miR-524-5p, hsa-miR-525-5p, hsa-miR-526a-5p, hsa-miR-526b-3p, hsa-miR-526b-5p, hsa-miR-527, hsa-miR-532-3p, hsa-miR-539-3p, hsa-miR-542-3p,
hsa-miR-543, hsa-miR-544b, hsa-miR-545-5p, hsa-miR-548a-5p, hsa-miR-548aa, hsa-miR-548ab, hsa-miR-548ac, hsa-miR-548ad-5p, hsa-miR-548ae-3p, hsa-miR-548ae-5p, hsa-miR-548ag, hsa-miR-548ah-3p, hsa-miR-548ah-5p, hsa-miR-548ai, hsa-miR-548aj-3p, hsa-miR-548aj-5p, hsa-miR-548ak, hsa-miR-548am-3p, hsa-miR-548am-5p, hsa-miR-548an, hsa-miR-548ao-5p, hsa-miR-548ap-3p, hsa-miR-548ap-5p, hsa-miR-548aq-3p, hsa-miR-548aq-5p,
hsa-miR-548ar-5p, hsa-miR-548as-3p, hsa-miR-548as-5p, hsa-miR-548au-5p, hsa-miR-548aw, hsa-miR-548ax, hsa-miR-548ay-5p, hsa-miR-548b-3p, hsa-miR-548b-5p, hsa-miR-548ba, hsa-miR-548bb-3p, hsa-miR-548bb-5p, hsa-miR-548c-3p, hsa-miR-548c-5p, hsa-miR-548d-3p, hsa-miR-548d-5p, hsa-miR-548e-5p, hsa-miR-548f-5p, hsa-miR-548g-5p, hsa-miR-548h-3p, hsa-miR-548h-5p, hsa-miR-548i, hsa-miR-548j-3p, hsa-miR-548j-5p, hsa-miR-548l,
hsa-miR-548n, hsa-miR-548o-5p, hsa-miR-548s, hsa-miR-548t-3p, hsa-miR-548w, hsa-miR-548x-3p, hsa-miR-548x-5p, hsa-miR-548y, hsa-miR-548z, hsa-miR-550a-3p, hsa-miR-551b-5p, hsa-miR-552-3p, hsa-miR-552-5p, hsa-miR-557, hsa-miR-5572, hsa-miR-5579-3p, hsa-miR-5579-5p, hsa-miR-558, hsa-miR-5580-3p, hsa-miR-5581-5p, hsa-miR-5582-3p, hsa-miR-5583-3p, hsa-miR-5584-5p, hsa-miR-5586-3p, hsa-miR-5587-3p,
hsa-miR-5588-3p, hsa-miR-5588-5p, hsa-miR-5589-3p, hsa-miR-5589-5p, hsa-miR-559, hsa-miR-5590-3p, hsa-miR-5590-5p, hsa-miR-5591-5p, hsa-miR-562, hsa-miR-567, hsa-miR-568, hsa-miR-5683, hsa-miR-5685, hsa-miR-5688, hsa-miR-5690, hsa-miR-5691, hsa-miR-5692a, hsa-miR-5693, hsa-miR-5695, hsa-miR-5696, hsa-miR-5698, hsa-miR-570-5p, hsa-miR-5701, hsa-miR-5703, hsa-miR-5704,
hsa-miR-571, hsa-miR-573, hsa-miR-5739, hsa-miR-574-5p, hsa-miR-576-3p, hsa-miR-577, hsa-miR-5787, hsa-miR-579-3p, hsa-miR-580-5p, hsa-miR-582-3p, hsa-miR-582-5p, hsa-miR-583, hsa-miR-584-5p, hsa-miR-585-3p, hsa-miR-585-5p, hsa-miR-589-3p, hsa-miR-589-5p, hsa-miR-590-3p, hsa-miR-591, hsa-miR-593-5p, hsa-miR-602, hsa-miR-603, hsa-miR-605-5p, hsa-miR-607, hsa-miR-6074,
hsa-miR-608, hsa-miR-6080, hsa-miR-6085, hsa-miR-6086, hsa-miR-6088, hsa-miR-6089, hsa-miR-6090, hsa-miR-612, hsa-miR-6124, hsa-miR-6125, hsa-miR-6127, hsa-miR-6128, hsa-miR-6129, hsa-miR-613, hsa-miR-6130, hsa-miR-6131, hsa-miR-6132, hsa-miR-6133, hsa-miR-615-3p, hsa-miR-616-5p, hsa-miR-619-5p, hsa-miR-623, hsa-miR-624-3p, hsa-miR-625-5p, hsa-miR-627-3p,
hsa-miR-629-3p, hsa-miR-632, hsa-miR-633, hsa-miR-634, hsa-miR-636, hsa-miR-637, hsa-miR-641, hsa-miR-642a-3p, hsa-miR-642a-5p, hsa-miR-642b-3p, hsa-miR-642b-5p, hsa-miR-643, hsa-miR-644a, hsa-miR-645, hsa-miR-647, hsa-miR-6499-3p, hsa-miR-650, hsa-miR-6501-3p, hsa-miR-6501-5p, hsa-miR-6502-5p, hsa-miR-6503-3p, hsa-miR-6504-3p, hsa-miR-6504-5p, hsa-miR-6506-5p, hsa-miR-6508-5p,
hsa-miR-651-3p, hsa-miR-6511a-3p, hsa-miR-6511a-5p, hsa-miR-6511b-3p, hsa-miR-6512-3p, hsa-miR-6512-5p, hsa-miR-6513-5p, hsa-miR-6514-3p, hsa-miR-6515-3p, hsa-miR-6515-5p, hsa-miR-6516-3p, hsa-miR-6516-5p, hsa-miR-652-3p, hsa-miR-653-3p, hsa-miR-653-5p, hsa-miR-654-3p, hsa-miR-656-3p, hsa-miR-656-5p, hsa-miR-659-3p, hsa-miR-660-3p, hsa-miR-661, hsa-miR-662, hsa-miR-663a, hsa-miR-664a-3p, hsa-miR-664b-3p,
hsa-miR-665, hsa-miR-668-3p, hsa-miR-670-3p, hsa-miR-671-5p, hsa-miR-6715b-5p, hsa-miR-6718-5p, hsa-miR-6719-3p, hsa-miR-6720-5p, hsa-miR-6722-3p, hsa-miR-6722-5p, hsa-miR-6726-5p, hsa-miR-6727-3p, hsa-miR-6728-3p, hsa-miR-6729-3p, hsa-miR-6730-5p, hsa-miR-6731-3p, hsa-miR-6732-5p, hsa-miR-6734-3p, hsa-miR-6734-5p, hsa-miR-6736-3p, hsa-miR-6736-5p, hsa-miR-6737-5p, hsa-miR-6738-3p, hsa-miR-6739-3p, hsa-miR-6741-3p,
hsa-miR-6742-3p, hsa-miR-6745, hsa-miR-6746-5p, hsa-miR-6747-3p, hsa-miR-6747-5p, hsa-miR-6749-3p, hsa-miR-675-3p, hsa-miR-6750-5p, hsa-miR-6752-3p, hsa-miR-6752-5p, hsa-miR-6754-5p, hsa-miR-6755-5p, hsa-miR-6756-3p, hsa-miR-6756-5p, hsa-miR-6757-3p, hsa-miR-6758-3p, hsa-miR-6758-5p, hsa-miR-6759-3p, hsa-miR-676-3p, hsa-miR-676-5p, hsa-miR-6760-3p, hsa-miR-6760-5p, hsa-miR-6761-5p, hsa-miR-6763-5p, hsa-miR-6765-3p,
hsa-miR-6766-5p, hsa-miR-6768-3p, hsa-miR-6769b-3p, hsa-miR-6770-5p, hsa-miR-6771-5p, hsa-miR-6772-5p, hsa-miR-6773-3p, hsa-miR-6775-3p, hsa-miR-6776-5p, hsa-miR-6777-3p, hsa-miR-6777-5p, hsa-miR-6778-3p, hsa-miR-6778-5p, hsa-miR-6779-5p, hsa-miR-6780a-3p, hsa-miR-6780a-5p, hsa-miR-6780b-3p, hsa-miR-6780b-5p, hsa-miR-6781-3p, hsa-miR-6784-3p, hsa-miR-6785-5p, hsa-miR-6786-3p, hsa-miR-6787-5p, hsa-miR-6788-5p, hsa-miR-6789-3p,
hsa-miR-6790-3p, hsa-miR-6790-5p, hsa-miR-6791-3p, hsa-miR-6791-5p, hsa-miR-6792-3p, hsa-miR-6792-5p, hsa-miR-6793-3p, hsa-miR-6794-5p, hsa-miR-6795-5p, hsa-miR-6797-5p, hsa-miR-6798-5p, hsa-miR-6799-3p, hsa-miR-6799-5p, hsa-miR-6800-3p, hsa-miR-6801-5p, hsa-miR-6802-3p, hsa-miR-6805-3p, hsa-miR-6806-3p, hsa-miR-6807-5p, hsa-miR-6808-3p, hsa-miR-6808-5p, hsa-miR-6809-3p, hsa-miR-6810-5p, hsa-miR-6811-3p, hsa-miR-6812-5p,
hsa-miR-6813-5p, hsa-miR-6814-5p, hsa-miR-6815-3p, hsa-miR-6816-3p, hsa-miR-6816-5p, hsa-miR-6817-3p, hsa-miR-6818-5p, hsa-miR-6819-3p, hsa-miR-6819-5p, hsa-miR-6820-3p, hsa-miR-6821-3p, hsa-miR-6821-5p, hsa-miR-6822-5p, hsa-miR-6825-5p, hsa-miR-6827-5p, hsa-miR-6828-3p, hsa-miR-6828-5p, hsa-miR-6829-3p, hsa-miR-6831-3p, hsa-miR-6831-5p, hsa-miR-6832-3p, hsa-miR-6832-5p, hsa-miR-6833-3p, hsa-miR-6833-5p, hsa-miR-6834-5p,
hsa-miR-6836-3p, hsa-miR-6836-5p, hsa-miR-6838-5p, hsa-miR-6840-3p, hsa-miR-6842-3p, hsa-miR-6842-5p, hsa-miR-6843-3p, hsa-miR-6844, hsa-miR-6845-3p, hsa-miR-6846-3p, hsa-miR-6846-5p, hsa-miR-6847-3p, hsa-miR-6847-5p, hsa-miR-6848-3p, hsa-miR-6848-5p, hsa-miR-6849-3p, hsa-miR-6851-3p, hsa-miR-6851-5p, hsa-miR-6852-3p, hsa-miR-6853-5p, hsa-miR-6855-3p, hsa-miR-6855-5p, hsa-miR-6856-5p, hsa-miR-6857-5p, hsa-miR-6858-5p,
hsa-miR-6859-3p, hsa-miR-6860, hsa-miR-6862-3p, hsa-miR-6862-5p, hsa-miR-6864-3p, hsa-miR-6866-3p, hsa-miR-6867-3p, hsa-miR-6867-5p, hsa-miR-6868-3p, hsa-miR-6869-5p, hsa-miR-6870-3p, hsa-miR-6870-5p, hsa-miR-6872-3p, hsa-miR-6873-3p, hsa-miR-6873-5p, hsa-miR-6875-3p, hsa-miR-6875-5p, hsa-miR-6876-5p, hsa-miR-6877-3p, hsa-miR-6878-5p, hsa-miR-6879-3p, hsa-miR-6881-3p, hsa-miR-6883-3p, hsa-miR-6883-5p, hsa-miR-6884-5p,
hsa-miR-6885-3p, hsa-miR-6886-3p, hsa-miR-6887-5p, hsa-miR-6888-3p, hsa-miR-6888-5p, hsa-miR-6889-3p, hsa-miR-6889-5p, hsa-miR-6890-3p, hsa-miR-6890-5p, hsa-miR-6891-5p, hsa-miR-6892-3p, hsa-miR-6893-3p, hsa-miR-6893-5p, hsa-miR-6894-5p, hsa-miR-7-5p, hsa-miR-7106-3p, hsa-miR-7106-5p, hsa-miR-7107-5p, hsa-miR-7108-3p, hsa-miR-7110-3p, hsa-miR-7110-5p, hsa-miR-7111-3p, hsa-miR-7111-5p, hsa-miR-7113-3p, hsa-miR-7114-5p,
hsa-miR-7150, hsa-miR-7151-3p, hsa-miR-7151-5p, hsa-miR-7152-5p, hsa-miR-7153-3p, hsa-miR-7154-3p, hsa-miR-7154-5p, hsa-miR-7155-5p, hsa-miR-7156-3p, hsa-miR-7156-5p, hsa-miR-7157-5p, hsa-miR-7158-3p, hsa-miR-7159-3p, hsa-miR-7160-3p, hsa-miR-7160-5p, hsa-miR-718, hsa-miR-744-3p, hsa-miR-744-5p, hsa-miR-7515, hsa-miR-758-5p, hsa-miR-760, hsa-miR-762, hsa-miR-764, hsa-miR-765, hsa-miR-766-3p,
hsa-miR-766-5p, hsa-miR-767-3p, hsa-miR-767-5p, hsa-miR-769-3p, hsa-miR-769-5p, hsa-miR-7702, hsa-miR-7703, hsa-miR-7845-5p, hsa-miR-7847-3p, hsa-miR-7850-5p, hsa-miR-7855-5p, hsa-miR-7973, hsa-miR-7974, hsa-miR-7976, hsa-miR-7977, hsa-miR-8055, hsa-miR-8059, hsa-miR-8060, hsa-miR-8063, hsa-miR-8064, hsa-miR-8065, hsa-miR-8067, hsa-miR-8068, hsa-miR-8072, hsa-miR-8074,
hsa-miR-8076, hsa-miR-8080, hsa-miR-8081, hsa-miR-8082, hsa-miR-8088, hsa-miR-8089, hsa-miR-8485, hsa-miR-873-3p, hsa-miR-874-3p, hsa-miR-874-5p, hsa-miR-877-3p, hsa-miR-877-5p, hsa-miR-885-3p, hsa-miR-887-5p, hsa-miR-888-3p, hsa-miR-888-5p, hsa-miR-889-3p, hsa-miR-890, hsa-miR-891a-3p, hsa-miR-891a-5p, hsa-miR-892a, hsa-miR-892b, hsa-miR-892c-5p, hsa-miR-9-3p, hsa-miR-9-5p,
hsa-miR-920, hsa-miR-921, hsa-miR-922, hsa-miR-92a-2-5p, hsa-miR-92a-3p, hsa-miR-92b-3p, hsa-miR-92b-5p, hsa-miR-93-5p, hsa-miR-935, hsa-miR-938, hsa-miR-939-5p, hsa-miR-940, hsa-miR-942-5p, hsa-miR-943, hsa-miR-96-5p, hsa-miR-98-3p, hsa-miR-98-5p, hsa-miR-99a-5p, hsa-miR-99b-5p

microRNA set: Retrograde endocannabinoid signaling
